negative regulation of Rho protein signal transduction (GO:0035024)
Homo sapiens, miEAA, GO Annotations indirect mature

microRNAs (594):
hsa-miR-4723-5p, hsa-miR-3074-5p, hsa-let-7a-3p, hsa-miR-4640-5p, hsa-miR-484, hsa-miR-30e-3p, hsa-miR-188-3p, hsa-miR-4436b-5p, hsa-miR-411-5p, hsa-miR-142-5p, hsa-miR-449a, hsa-miR-210-3p, hsa-miR-3127-3p, hsa-miR-5787, hsa-miR-4507, hsa-miR-4731-5p, hsa-miR-377-5p, hsa-miR-6841-5p, hsa-miR-5680, hsa-miR-874-3p, hsa-miR-3157-3p, hsa-miR-30c-1-3p, hsa-miR-429, hsa-miR-1304-3p, hsa-miR-6829-3p,
hsa-miR-660-3p, hsa-miR-6499-3p, hsa-miR-4724-5p, hsa-miR-140-3p, hsa-miR-3120-3p, hsa-miR-1827, hsa-miR-4649-3p, hsa-miR-34a-3p, hsa-miR-6847-5p, hsa-miR-198, hsa-miR-4668-3p, hsa-miR-6786-3p, hsa-miR-148a-3p, hsa-miR-4728-5p, hsa-miR-4473, hsa-miR-6746-5p, hsa-miR-10a-5p, hsa-miR-27a-3p, hsa-miR-3689b-3p, hsa-miR-6516-5p, hsa-miR-6132, hsa-miR-7160-5p, hsa-miR-193b-5p, hsa-miR-545-5p, hsa-miR-548t-5p,
hsa-miR-802, hsa-miR-4668-5p, hsa-let-7e-5p, hsa-miR-6864-3p, hsa-miR-6770-5p, hsa-let-7b-5p, hsa-miR-1197, hsa-miR-4793-5p, hsa-miR-6799-5p, hsa-miR-3611, hsa-miR-100-5p, hsa-miR-379-5p, hsa-miR-30d-3p, hsa-miR-6511a-5p, hsa-miR-1273h-5p, hsa-miR-1302, hsa-miR-6823-5p, hsa-miR-6887-3p, hsa-miR-4695-5p, hsa-miR-129-5p, hsa-miR-124-3p, hsa-let-7a-2-3p, hsa-miR-3651, hsa-miR-3124-3p, hsa-miR-6506-5p,
hsa-miR-6744-3p, hsa-miR-6875-3p, hsa-miR-3976, hsa-miR-199b-5p, hsa-miR-4528, hsa-miR-1260a, hsa-let-7b-3p, hsa-miR-6843-3p, hsa-miR-374b-5p, hsa-miR-320a-3p, hsa-miR-5688, hsa-miR-7855-5p, hsa-miR-3677-5p, hsa-miR-197-3p, hsa-miR-3122, hsa-miR-1225-5p, hsa-miR-103a-3p, hsa-miR-33a-5p, hsa-miR-1184, hsa-miR-4778-3p, hsa-miR-1257, hsa-miR-605-3p, hsa-miR-485-5p, hsa-miR-25-3p, hsa-miR-205-3p,
hsa-miR-3163, hsa-miR-300, hsa-miR-6807-5p, hsa-miR-6771-5p, hsa-miR-3915, hsa-miR-1245a, hsa-miR-4298, hsa-miR-5587-3p, hsa-miR-425-5p, hsa-miR-582-5p, hsa-miR-520a-3p, hsa-miR-132-3p, hsa-let-7f-1-3p, hsa-miR-195-5p, hsa-miR-938, hsa-miR-301b-3p, hsa-miR-6756-3p, hsa-miR-887-5p, hsa-miR-125a-5p, hsa-miR-3187-3p, hsa-miR-503-5p, hsa-miR-204-5p, hsa-miR-646, hsa-miR-520h, hsa-miR-548ax,
hsa-miR-3666, hsa-miR-6892-3p, hsa-miR-363-3p, hsa-miR-5584-5p, hsa-miR-409-3p, hsa-miR-302d-3p, hsa-miR-4446-5p, hsa-miR-4437, hsa-miR-4701-5p, hsa-let-7f-5p, hsa-miR-5693, hsa-miR-524-5p, hsa-miR-302a-3p, hsa-miR-939-3p, hsa-miR-374a-5p, hsa-miR-1233-3p, hsa-miR-3681-3p, hsa-miR-548c-3p, hsa-miR-3132, hsa-miR-199b-3p, hsa-miR-3622b-5p, hsa-miR-506-5p, hsa-miR-519a-3p, hsa-miR-375-3p, hsa-miR-6878-3p,
hsa-miR-4325, hsa-miR-212-5p, hsa-miR-4710, hsa-miR-186-5p, hsa-miR-7849-3p, hsa-miR-449c-5p, hsa-miR-6883-5p, hsa-miR-23b-3p, hsa-miR-548t-3p, hsa-miR-1296-5p, hsa-miR-98-5p, hsa-miR-6773-3p, hsa-miR-19b-3p, hsa-miR-4524a-5p, hsa-miR-200a-3p, hsa-miR-4269, hsa-miR-508-5p, hsa-miR-6734-3p, hsa-let-7d-5p, hsa-miR-222-3p, hsa-miR-6790-3p, hsa-miR-4286, hsa-miR-1224-3p, hsa-miR-526b-3p, hsa-miR-5006-3p,
hsa-miR-1255b-5p, hsa-miR-4755-3p, hsa-miR-647, hsa-miR-130b-3p, hsa-miR-216a-3p, hsa-miR-6879-3p, hsa-miR-591, hsa-miR-6744-5p, hsa-miR-4266, hsa-miR-1972, hsa-miR-6868-3p, hsa-miR-19a-3p, hsa-miR-2113, hsa-miR-450b-3p, hsa-miR-3529-5p, hsa-miR-206, hsa-miR-4537, hsa-miR-301a-3p, hsa-miR-3689a-5p, hsa-miR-4314, hsa-miR-133b, hsa-miR-4323, hsa-miR-4674, hsa-miR-6501-3p, hsa-miR-22-3p,
hsa-miR-6894-5p, hsa-miR-6768-3p, hsa-miR-5089-5p, hsa-let-7i-5p, hsa-miR-4430, hsa-miR-7111-5p, hsa-miR-3689a-3p, hsa-miR-5010-3p, hsa-miR-6861-3p, hsa-miR-4477a, hsa-miR-6758-5p, hsa-miR-6727-3p, hsa-miR-199a-3p, hsa-miR-3680-3p, hsa-miR-26b-5p, hsa-miR-6757-3p, hsa-miR-6791-3p, hsa-miR-30c-2-3p, hsa-miR-33b-5p, hsa-miR-3943, hsa-miR-4635, hsa-miR-6794-5p, hsa-miR-6838-5p, hsa-miR-612, hsa-miR-1976,
hsa-miR-4458, hsa-miR-548ap-3p, hsa-miR-4451, hsa-miR-5703, hsa-miR-7162-3p, hsa-miR-4758-3p, hsa-miR-940, hsa-miR-6874-5p, hsa-miR-497-5p, hsa-miR-3652, hsa-miR-651-3p, hsa-miR-658, hsa-miR-367-3p, hsa-miR-219b-3p, hsa-miR-15a-5p, hsa-miR-4659b-3p, hsa-miR-6891-5p, hsa-miR-381-3p, hsa-miR-3908, hsa-miR-6736-5p, hsa-miR-3689e, hsa-miR-491-5p, hsa-miR-4671-3p, hsa-miR-101-5p, hsa-miR-4673,
hsa-miR-6893-5p, hsa-miR-4666a-3p, hsa-miR-6753-5p, hsa-miR-4500, hsa-miR-6813-3p, hsa-miR-6884-5p, hsa-miR-6856-5p, hsa-miR-511-3p, hsa-miR-562, hsa-miR-6891-3p, hsa-miR-3689f, hsa-miR-6795-3p, hsa-miR-34a-5p, hsa-miR-4703-5p, hsa-miR-6754-3p, hsa-miR-665, hsa-miR-3617-5p, hsa-miR-16-5p, hsa-miR-3940-5p, hsa-miR-6715b-5p, hsa-miR-631, hsa-miR-1265, hsa-miR-625-5p, hsa-miR-642a-5p, hsa-miR-20a-5p,
hsa-miR-3689b-5p, hsa-miR-3140-5p, hsa-miR-5590-3p, hsa-miR-107, hsa-miR-339-5p, hsa-miR-548az-5p, hsa-miR-17-5p, hsa-miR-6836-5p, hsa-miR-4650-3p, hsa-miR-8055, hsa-miR-633, hsa-miR-15b-5p, hsa-miR-4779, hsa-miR-144-3p, hsa-miR-139-5p, hsa-miR-34b-3p, hsa-miR-7703, hsa-miR-6780a-5p, hsa-miR-6882-5p, hsa-miR-548ah-5p, hsa-miR-3662, hsa-miR-619-5p, hsa-miR-3117-5p, hsa-miR-424-5p, hsa-miR-92b-3p,
hsa-miR-6818-5p, hsa-miR-4506, hsa-miR-3135b, hsa-miR-122-3p, hsa-miR-5698, hsa-miR-6769a-3p, hsa-miR-877-3p, hsa-miR-4768-3p, hsa-miR-3913-5p, hsa-miR-3672, hsa-miR-6513-5p, hsa-miR-193b-3p, hsa-miR-4277, hsa-miR-4751, hsa-miR-130a-3p, hsa-miR-6828-5p, hsa-miR-1909-3p, hsa-miR-653-5p, hsa-miR-670-5p, hsa-miR-323a-3p, hsa-miR-4295, hsa-miR-99a-5p, hsa-miR-8079, hsa-miR-5589-5p, hsa-miR-1287-5p,
hsa-miR-374b-3p, hsa-miR-449b-5p, hsa-miR-302c-3p, hsa-miR-488-3p, hsa-miR-2681-5p, hsa-miR-629-3p, hsa-miR-6819-3p, hsa-miR-584-3p, hsa-miR-4757-5p, hsa-miR-500b-3p, hsa-miR-6821-3p, hsa-miR-6886-3p, hsa-miR-378g, hsa-miR-5189-5p, hsa-miR-4700-3p, hsa-miR-6749-3p, hsa-miR-769-3p, hsa-miR-450b-5p, hsa-miR-455-3p, hsa-miR-192-5p, hsa-miR-98-3p, hsa-miR-197-5p, hsa-miR-372-3p, hsa-miR-223-3p, hsa-miR-520c-3p,
hsa-miR-8485, hsa-miR-340-5p, hsa-miR-495-3p, hsa-miR-7106-5p, hsa-miR-454-3p, hsa-miR-6877-3p, hsa-miR-6797-5p, hsa-miR-615-3p, hsa-miR-6763-3p, hsa-miR-6778-3p, hsa-miR-6895-5p, hsa-miR-548s, hsa-miR-744-5p, hsa-miR-576-3p, hsa-miR-605-5p, hsa-let-7g-3p, hsa-miR-6880-5p, hsa-miR-6086, hsa-miR-9-5p, hsa-miR-526b-5p, hsa-miR-3689c, hsa-miR-373-3p, hsa-miR-122-5p, hsa-miR-6832-5p, hsa-miR-3928-3p,
hsa-miR-32-5p, hsa-miR-548ao-5p, hsa-miR-6740-5p, hsa-miR-433-3p, hsa-miR-3609, hsa-miR-30a-3p, hsa-miR-149-3p, hsa-miR-4722-5p, hsa-miR-410-3p, hsa-miR-4443, hsa-miR-335-5p, hsa-miR-202-3p, hsa-miR-6867-3p, hsa-miR-6839-3p, hsa-miR-6504-3p, hsa-miR-1266-3p, hsa-miR-520g-3p, hsa-miR-519d-3p, hsa-miR-7851-3p, hsa-miR-1237-3p, hsa-miR-221-3p, hsa-miR-3121-5p, hsa-miR-137-3p, hsa-miR-548aa, hsa-miR-6808-5p,
hsa-miR-519b-3p, hsa-miR-199a-5p, hsa-miR-4705, hsa-miR-5197-3p, hsa-miR-4501, hsa-miR-520b-3p, hsa-miR-20b-5p, hsa-miR-3661, hsa-miR-5091, hsa-miR-641, hsa-miR-6131, hsa-miR-1255a, hsa-miR-26a-1-3p, hsa-miR-25-5p, hsa-miR-6867-5p, hsa-miR-6870-5p, hsa-miR-1205, hsa-miR-6826-3p, hsa-miR-1303, hsa-miR-619-3p, hsa-miR-4257, hsa-miR-4755-5p, hsa-miR-1248, hsa-miR-532-3p, hsa-miR-5196-3p,
hsa-miR-3929, hsa-miR-3663-5p, hsa-miR-4279, hsa-miR-3173-3p, hsa-miR-6848-3p, hsa-miR-30c-5p, hsa-miR-1225-3p, hsa-miR-4284, hsa-miR-649, hsa-miR-4531, hsa-miR-578, hsa-miR-4496, hsa-miR-378a-5p, hsa-miR-6507-5p, hsa-miR-95-5p, hsa-miR-296-3p, hsa-miR-4652-3p, hsa-miR-200c-3p, hsa-miR-1229-5p, hsa-let-7g-5p, hsa-miR-6774-3p, hsa-miR-518a-5p, hsa-miR-520d-3p, hsa-miR-30a-5p, hsa-miR-548u,
hsa-miR-504-3p, hsa-miR-200b-3p, hsa-miR-3158-5p, hsa-miR-106b-5p, hsa-miR-93-5p, hsa-miR-527, hsa-miR-2355-5p, hsa-miR-302e, hsa-miR-4516, hsa-miR-27b-3p, hsa-miR-218-5p, hsa-miR-4726-5p, hsa-miR-6825-5p, hsa-miR-4505, hsa-miR-302b-3p, hsa-miR-4803, hsa-miR-5193, hsa-miR-6860, hsa-miR-4434, hsa-miR-4716-3p, hsa-miR-4330, hsa-miR-512-3p, hsa-miR-744-3p, hsa-miR-136-3p, hsa-miR-3942-5p,
hsa-miR-4435, hsa-miR-520d-5p, hsa-miR-2278, hsa-miR-106a-5p, hsa-miR-3612, hsa-miR-519c-3p, hsa-miR-1260b, hsa-miR-128-3p, hsa-miR-92a-3p, hsa-miR-215-5p, hsa-miR-29b-2-5p, hsa-miR-144-5p, hsa-miR-4523, hsa-miR-6842-3p, hsa-miR-7847-3p, hsa-miR-1262, hsa-miR-5585-5p, hsa-miR-4454, hsa-miR-2467-3p, hsa-miR-6081, hsa-miR-4707-5p, hsa-miR-24-3p, hsa-miR-5191, hsa-miR-2276-5p, hsa-let-7c-5p,
hsa-miR-3148, hsa-miR-6785-5p, hsa-miR-3942-3p, hsa-miR-6840-3p, hsa-miR-5683, hsa-miR-490-3p, hsa-miR-1226-3p, hsa-miR-34b-5p, hsa-miR-574-5p, hsa-miR-5692b, hsa-miR-8065, hsa-miR-6077, hsa-miR-1296-3p, hsa-miR-1285-3p, hsa-miR-6870-3p, hsa-miR-18a-3p, hsa-miR-31-5p, hsa-miR-483-3p, hsa-miR-9500, hsa-miR-4764-5p, hsa-miR-1910-3p, hsa-miR-4659a-3p, hsa-miR-6513-3p, hsa-miR-548e-5p, hsa-miR-520e-3p,
hsa-miR-450a-1-3p, hsa-miR-507, hsa-miR-17-3p, hsa-miR-186-3p, hsa-miR-557, hsa-miR-4486, hsa-miR-544a, hsa-miR-3149, hsa-miR-588, hsa-miR-7161-5p, hsa-miR-147a, hsa-miR-181b-5p, hsa-miR-650, hsa-miR-6760-3p, hsa-miR-7152-5p, hsa-miR-6788-5p, hsa-miR-1-3p, hsa-miR-1-5p, hsa-miR-892c-5p, hsa-miR-4761-5p, hsa-miR-3177-5p, hsa-miR-5582-5p, hsa-miR-4468, hsa-miR-3154, hsa-miR-6072,
hsa-miR-6779-5p, hsa-miR-4524a-3p, hsa-miR-7515, hsa-miR-487b-3p, hsa-miR-4722-3p, hsa-miR-1249-5p, hsa-miR-4478, hsa-miR-6722-3p, hsa-miR-412-3p, hsa-miR-873-5p, hsa-miR-4645-5p, hsa-miR-570-3p, hsa-miR-3682-3p, hsa-miR-4713-5p, hsa-miR-4524b-5p, hsa-miR-4450, hsa-let-7a-5p, hsa-miR-34c-5p, hsa-miR-4259, hsa-miR-4457, hsa-miR-4536-5p, hsa-miR-6857-5p, hsa-miR-520f-3p, hsa-miR-4433a-3p, hsa-miR-1208,
hsa-miR-6755-5p, hsa-miR-558, hsa-miR-143-5p, hsa-miR-101-3p, hsa-miR-4701-3p, hsa-miR-5692c, hsa-miR-4294, hsa-miR-3613-5p, hsa-miR-4670-3p, hsa-miR-30b-3p, hsa-miR-6074, hsa-miR-6747-3p, hsa-miR-6728-5p, hsa-miR-203a-3p, hsa-miR-302f, hsa-miR-2861, hsa-miR-3187-5p, hsa-miR-4733-3p, hsa-miR-5087
